# GTF2A2 (general transcription factor IIA subunit 2)

Organism: Homo sapiens
Source: TransmiR v3, ChIP-seq

Level 1: binding at a predicted promoter (27):
hsa-mir-3198-2, hsa-mir-12119, hsa-mir-6724-1, hsa-mir-4754, hsa-mir-5693, hsa-mir-5004, hsa-mir-7845, hsa-mir-12136, hsa-mir-6077, hsa-mir-652, hsa-mir-3648-2, hsa-mir-10394, hsa-mir-5188, hsa-mir-3648-1, hsa-mir-632, hsa-mir-10392, hsa-mir-4522, hsa-mir-10393, hsa-mir-10396a, hsa-mir-4667, hsa-mir-3978, hsa-mir-6796, hsa-mir-5087, hsa-mir-4773-2, hsa-mir-10401,
hsa-mir-3143, hsa-mir-639

Level 2: binding at a promoter supported by high-throughput data (52):
hsa-mir-6747, hsa-mir-6802, hsa-mir-142, hsa-mir-3189, hsa-mir-3651, hsa-mir-4459, hsa-mir-5047, hsa-mir-191, hsa-mir-4666a, hsa-mir-4722, hsa-mir-30d, hsa-mir-3193, hsa-mir-6835, hsa-mir-6804, hsa-mir-6803, hsa-mir-877, hsa-mir-4745, hsa-mir-7111, hsa-mir-612, hsa-mir-581, hsa-mir-1291, hsa-mir-7705, hsa-mir-933, hsa-mir-30b, hsa-mir-5088,
hsa-mir-324, hsa-mir-6850, hsa-mir-6805, hsa-mir-6762, hsa-mir-4639, hsa-mir-6846, hsa-mir-2355, hsa-mir-548aw, hsa-mir-126, hsa-mir-548d-1, hsa-mir-761, hsa-mir-6832, hsa-mir-6877, hsa-mir-636, hsa-mir-6515, hsa-mir-1302-4, hsa-mir-3912, hsa-mir-6848, hsa-mir-425, hsa-mir-6816, hsa-mir-6514, hsa-mir-3064, hsa-mir-4676, hsa-mir-1248, hsa-mir-320a,
hsa-mir-6759, hsa-mir-1304
